Organism: Caenorhabditis elegans
Source: Alliance of Genome Resources disease annotations
Evidence codes: IEA electronic annotation

Associated genes (1):
- dlg-1 (Disks large homolog 1): implicated via orthology, IEA based on DLG3 (Hsa)

Disease: non-syndromic X-linked intellectual disability 90
A non-syndromic X-linked intellectual disability characterized by moderate to severe intellectual disability that has material basis in hemizygous mutation in the DLG3 gene on chromosome Xq13.1.
Identifier: DOID:0112041
Synonyms: DLG3-RELATED CONDITION; DLG3-related disorder; INTELLECTUAL DISABILITY, X-LINKED 90; MRX90; XLID90; X-linked intellectual developmental disorder 90
Parent terms: is a non-syndromic X-linked intellectual disability; is a X-linked recessive disease
